microRNA set: NONHSAG044553
Species: Homo sapiens
Database: miEAA, NPInter mature

microRNAs (14):
- hsa-miR-381-3p
- hsa-miR-520e-3p
- hsa-miR-217-5p
- hsa-miR-5688
- hsa-miR-5590-3p
- hsa-miR-520d-5p
- hsa-miR-655-3p
- hsa-miR-302b-3p
- hsa-miR-372-3p
- hsa-miR-300
- hsa-miR-493-5p
- hsa-miR-367-3p
- hsa-miR-190a-5p
- hsa-miR-129-5p
